absent lateral semicircular canal
Mus musculus (genes given as human orthologs), Harmonizome dataset MPO Gene-Phenotype Associations

absence of the lateral long bony tube of the labyrinth that is involved in the sense of balance (Mammalian Phenotype Ontology, MP_0003161)

Link: http://www.informatics.jax.org/searches/Phat.cgi?id=MP:0003161
Set type: phenotype
Association: gene-phenotype associations from phenotyping studies of knockout mice
Measurement: association by various assays depending on phenotype

Genes (13):
GLI3, OTX1, SHH, BMP4, TBX1, ZEB1, EYA1, FIGN, NTN1, HMX3, CHD7, GBX2, SIX1
